Gene set: H413
Species: Homo sapiens
Database: Harmonizome dataset DepMap CRISPR Gene Dependency
Description: Oral Cavity Squamous Cell Carcinoma cell line (Cancer Dependency Map)
Link: https://depmap.org/portal/cell_line/ACH-001511
Set type: cell line
Association: gene-cell line associations by sensitivity of cell line to gene knockdown
Measurement: relative cell proliferation

Genes (309):
TAS2R1, RNF217, NHLH1, RS1, MPST, PRSS38, ZMYND19, LRCH2, ATF3, SLC26A11, ACKR5, KAZN, STS, SLC9A6, CACNG4, DMD, XKR4, TLE6, PIR, MCTP1, MYO7B, CHST10, HBM, CLCA2, SNX10,
LOXL1, GALR3, KYAT1, GIMAP4, SPANXN3, KIF4B, TRAPPC14, OTULINL, ASB14, CYP3A7, FBXO38, MAP3K5, TLX3, FCN1, EDF1, PILRA, PABIR2, ZFYVE1, CNKSR3, DACH2, EPB41L2, CAPRIN1, TSR3, NAA80, RNF170,
SLC38A12, FBXL7, AGFG2, GFOD2, TMEM144, GGT7, TEAD3, RSRC1, CUX2, ITGBL1, CRYBB3, NRARP, FABP1, RNF14, DNAJC21, NOMO2, CNGA3, R3HDML, GPC2, ERBB3, GRHL2, IFT22, DNAI1, TPST1, FLG,
PEX5L, SLITRK5, SLCO2A1, SYNPR, DIPK2B, RIOK3, OSR2, TNRC6C, SLC6A15, POU3F3, FGF13, SIRAL2, DYNLL2, CATSPER2, AGBL2, HMG20A, PCDHA1, HTR1F, SPINK5, PLEKHO1, PLPPR2, BBS1, ELF3, PLXNB3, INO80C,
AFAP1L1, SCN1B, ENTPD5, SULT1E1, PCDHB11, BCL2L14, LOXHD1, PTGES, AFMID, TCTA, C1orf216, ANKRD13B, SKI, SH3BGRL3, SPACDR, ASB11, FER1L6, SMIM14, B4GALNT1, DENND10, ADISSP, NLRP4, BLOC1S3, SNAI2, TMTC4,
ZNF674, ZNF251, SSR1, SHLD1, CALCA, PPP5C, PALMD, TNNI2, IL9R, MYO3B, COMMD2, GPR19, ADPRHL1, JDP2, NKX2-5, IL1RN, SCGB2B2, KCNK18, STX11, SLC2A3, BLOC1S5, METTL5, CA10, LHFPL7, CFAP144,
CD69, SH2D3C, CLEC12A, CRYBB1, PNMA8A, NSG2, TTLL7, PIGL, MC2R, SLC25A14, KIAA1614, SIN3B, S100A11, CCDC88A, SLC16A9, USP2, SMURF2, ZKSCAN1, ERBB2, CHST7, PACSIN1, MAN1A1, ZNF121, CCL13, IQCF5,
RND2, CNGB1, SH3RF1, FAM20A, PLPP4, ARAP3, LGALS3BP, ZSCAN21, FZD1, ACRV1, NXPE4, KRT2, DCXR, ZBTB5, OR1E1, CBX3, CABLES1, VCF1, TIGD6, HEATR4, BAIAP2, GON4L, PODN, RASA4B, PPP1R27,
DNAJC19, RANBP9, SURF1, ACSF3, SPATA46, FSCN1, ZNF705B, HTRA4, RDH8, PIGR, OR2S2, ANKRD33B, LYPLA1, ARHGAP9, CTIF, CYP4F11, CASTOR2, BEGAIN, GPRASP1, NCBP3, IL17A, BNIP5, ITGB1, FADS2, OR5T2,
KCNH6, FOXD3, ERG28, ASB6, TNNC2, ZBTB42, UGT2B28, CDH19, TMT1B, GRIN2B, SLC20A2, LARP7, MKKS, CKAP2L, PCDHA9, CHIT1, MYL6B, CDH12, CBY1, WDR62, ZSCAN5A, PCDHA7, TRIM3, RGS8, EVI5L,
SLC9B2, PPP1R26, PSAPL1, AQP6, CAMKV, PGPEP1, ZNF346, KCNK4, RFX1, ERVFRD-1, GGA3, KYNU, GAA, SNAP91, ASB9, FSCN2, STK39, MACF1, OR4D2, PRKCH, RSRP1, TOR2A, STAG2, TRAM2, POMC,
CDH26, ECT2L, SRD5A3, YBX3, LIN54, IGSF6, ZFP36L1, EPN3, METTL27, TRIQK, COL5A3, LRRC74A, GOLGA8N, FABP12, TCF7L1, CDH13, CFAP90, TSPOAP1, CCL1, TFAP2D, HOXD13, NPM3, FLRT1, SERPINF2, CHRNB4,
LSM14A, MMD2, TEKT4, CATSPERQ, MOXD1, SPNS2, LENG1, DLGAP3, P3H1
